Organism: Homo sapiens
Source: Enrichr library Rummagene signatures
Set type: gene sets mined from supplementary tables of open-access papers
Resource: https://rummagene.com/

Labelled up (46):
SLC38A2, PIAS1, B4GALT1, ADAMTS1, ACTN1, UBE2J1, NKX3-1, TSC22D1, GSR, DHCR24, GNAI3, PDLIM5, HOMER2, AZGP1, PLPP1, SMS, LMAN1, UAP1, SRF, SPDEF, ELL2, STK39, SORD, ELK4, ALDH1A3,
RPS6KA3, HMGCR, HERC3, ACSL3, XRCC5, NGLY1, H1-0, SELENOP, GUCY1A1, ABCC4, CENPN, APPBP2, ABHD2, MAF, ARID5B, SLC26A2, VAPA, FKBP5, ELOVL5, MAP7, CCND1

Set: PMC5364060-NIHMS808256-supplement-supp table1.xlsx-ST1b-G2M Pathways Up - Genes-Androgen Response
Study: PMC5364060
